PITPNB
Homo sapiens, miEAA, miRTarBase mature

microRNAs (26):
hsa-miR-1229-3p, hsa-miR-1323, hsa-miR-140-3p, hsa-miR-181a-5p, hsa-miR-190a-3p, hsa-miR-192-5p, hsa-miR-193b-3p, hsa-miR-215-3p, hsa-miR-215-5p, hsa-miR-26b-3p, hsa-miR-30c-2-3p, hsa-miR-3616-5p, hsa-miR-4432, hsa-miR-4668-3p, hsa-miR-4795-5p, hsa-miR-5011-5p, hsa-miR-548a-3p, hsa-miR-548ar-3p, hsa-miR-548az-3p, hsa-miR-548e-3p, hsa-miR-548f-3p, hsa-miR-548g-3p, hsa-miR-548o-3p, hsa-miR-573, hsa-miR-676-5p,
hsa-miR-8060
